Disease: PBX1-related congenital anomalies of kidney-urinary tract syndrome
Species: Homo sapiens
Database: Orphanet rare diseases and associated genes
Identifier: ORPHA:656130
Parent terms: is a Multiple congenital anomalies/dysmorphic syndrome-intellectual disability; is a Rare syndromic genetic deafness; is a Syndromic renal or urinary tract malformation; is a Genetic multiple congenital anomalies/dysmorphic syndrome-intellectual disability

Associated genes (1):
- PBX1 (PBX homeobox 1): disease-causing germline mutation(s) (loss of function), PMID:28566479
